Organism: Homo sapiens
Source: Harmonizome dataset Sanger Dependency Map Cancer Cell Line Proteomics
Set type: cell line
Association: gene-cell line associations by differential expression of genes across cell lines
Measurement: protein expression by mass spectrometry

Higher abundance (99):
- HNRNPM (heterogeneous nuclear ribonucleoprotein M)
- CRACR2B (calcium release activated channel regulator 2B)
- NHP2 (NHP2 ribonucleoprotein)
- PARP1 (poly(ADP-ribose) polymerase 1)
- DENND2A (DENN domain containing 2A)
- CLASP2 (cytoplasmic linker associated protein 2)
- BCL7A (BAF chromatin remodeling complex subunit BCL7A)
- PIN4 (peptidylprolyl cis/trans isomerase, NIMA-interacting 4)
- SCAF11 (SR-related CTD associated factor 11)
- DCTN6 (dynactin subunit 6)
- HNRNPH1 (heterogeneous nuclear ribonucleoprotein H1)
- SNRPD2 (small nuclear ribonucleoprotein D2 polypeptide)
- ARID2 (AT-rich interaction domain 2)
- DDX23 (DEAD-box helicase 23)
- DAZAP1 (DAZ associated protein 1)
- POLG2 (DNA polymerase gamma 2, accessory subunit)
- RCC2 (regulator of chromosome condensation 2)
- IRAK2 (interleukin 1 receptor associated kinase 2)
- IFI16 (interferon gamma inducible protein 16)
- STMN1 (stathmin 1)
- HMGB1 (high mobility group box 1)
- NONO (non-POU domain containing octamer binding)
- VGF (VGF nerve growth factor inducible)
- DEK (DEK proto-oncogene)
- CPSF6 (cleavage and polyadenylation specific factor 6)
- TAF15 (TATA-box binding protein associated factor 15)
- CTCF (CCCTC-binding factor)
- FCRLA (Fc receptor like A)
- PDCD4 (programmed cell death 4)
- BTK (Bruton tyrosine kinase)
- POLR2C (RNA polymerase II subunit C)
- DCK (deoxycytidine kinase)
- UHRF1 (ubiquitin like with PHD and ring finger domains 1)
- LIN28A (lin-28 RNA binding posttranscriptional regulator A)
- LUC7L2 (LUC7 like 2, pre-mRNA splicing factor)
- SNAPC4 (small nuclear RNA activating complex polypeptide 4)
- SMC1A (structural maintenance of chromosomes 1A)
- NAP1L1 (nucleosome assembly protein 1 like 1)
- HCFC1 (host cell factor C1)
- ACTL6A (actin like 6A)
- FAM117B (family with sequence similarity 117 member B)
- TOP2B (DNA topoisomerase II beta)
- MBP (myelin basic protein)
- PRR3 (proline rich 3)
- GIPC1 (GIPC PDZ domain containing family member 1)
- PCBP2 (poly(rC) binding protein 2)
- UBE2C (ubiquitin conjugating enzyme E2 C)
- RNF113A (ring finger protein 113A)
- GTF2A2 (general transcription factor IIA subunit 2)
- CBX5 (chromobox 5)
- SMNDC1 (survival motor neuron domain containing 1)
- SARNP (SAP domain containing ribonucleoprotein)
- HNRNPUL1 (heterogeneous nuclear ribonucleoprotein U like 1)
- GIT1 (GIT ArfGAP 1)
- CEL (carboxyl ester lipase)
- SNRPE (small nuclear ribonucleoprotein polypeptide E)
- NRF1 (nuclear respiratory factor 1)
- SMC3 (structural maintenance of chromosomes 3)
- SRSF1 (serine and arginine rich splicing factor 1)
- KIF4A (kinesin family member 4A)
- SMARCE1 (SWI/SNF related BAF chromatin remodeling complex subunit E1)
- ZNF207 (zinc finger protein 207)
- SMARCC2 (SWI/SNF related BAF chromatin remodeling complex subunit C2)
- HMGB3 (high mobility group box 3)
- STMN2 (stathmin 2)
- AK5 (adenylate kinase 5)
- POU2F1 (POU class 2 homeobox 1)
- KIFC1 (kinesin family member C1)
- SUPT4H1 (SPT4 homolog, DSIF elongation factor subunit)
- SUPT5H (SPT5 homolog, DSIF elongation factor subunit)
- SF1 (splicing factor 1)
- CD81 (CD81 molecule)
- SMC1B (structural maintenance of chromosomes 1B)
- RIN1 (Ras and Rab interactor 1)
- ZNF740 (zinc finger protein 740)
- HPSE (heparanase)
- MEF2D (myocyte enhancer factor 2D)
- CHAMP1 (chromosome alignment maintaining phosphoprotein 1)
- LSM14A (LSM14A mRNA processing body assembly factor)
- PA2G4 (proliferation-associated 2G4)
- ELF1 (E74 like ETS transcription factor 1)
- KIF11 (kinesin family member 11)
- ATF7 (activating transcription factor 7)
- PHF6 (PHD finger protein 6)
- RPAP2 (RNA polymerase II associated protein 2)
- FUS (FUS DNA/RNA binding protein)
- PCBP3 (poly(rC) binding protein 3)
- IRAK4 (interleukin 1 receptor associated kinase 4)
- RCSD1 (RCSD domain containing 1)
- MRPS2 (mitochondrial ribosomal protein S2)
- HMGB2 (high mobility group box 2)
- TUBB8 (tubulin beta 8 class VIII)
- SCAF4 (SR-related CTD associated factor 4)
- HNRNPU (heterogeneous nuclear ribonucleoprotein U)
- RAP1A (RAP1A, member of RAS oncogene family)
- VPREB3 (V-set pre-B cell surrogate light chain 3)
- LMNB1 (lamin B1)
- PDLIM1 (PDZ and LIM domain 1)
- PTBP2 (polypyrimidine tract binding protein 2)

Lower abundance (99):
ADAM1A, ALKBH4, AP2S1, ARF6, ARMC8, ARMCX4, ASAP1, ASB6, ATP6V0D1, BAG4, BNIP1, CD22, CDC50A, CDK5R2, CNTLN, COX7A2L, CPS1, CRBN, DBT, DNAJA3, DNAJC1, DNAJC19, DOCK8, ECI2, EMC2,
FADS1, FKBP2, GGA3, HMGCL, HSPA4L, HTRA2, ILK, KLC4, LCLAT1, LMNA, LOC100129636, LOC100131795, MCU, MRPL16, MRPL18, MRPL28, MRPL39, MRPL41, MRPL50, MRPL9, MRPS26, MRPS5, MRPS9, MTPAP, MYADM,
NBAS, NCAPG2, NPC1, NR3C1, NUMBL, PCYT1A, PDF, PEX14, PIGS, PKNOX1, PMPCA, PMPCB, PPFIA1, PRDX4, PRR11, PSMG3, PTGES2, RAB18, RAB24, RAB33B, RCL1, RDH11, RHOC, RPP30, SACK1H,
SEC24A, SERPINH1, SFXN1, SHMT1, SLMAP, SPR, STIM1, STOML2, STT3B, STX18, TECR, TMED4, TRAP1, TRIM23, TRIT1, TXNDC12, UBP1, VN1R110P, VPS45, WARS2, YIPF4, YME1L1, ZNF296, ZNF609

Gene set: JM1
cell line derived from B-Lymphoblastic Leukemia Tumour (Cell Model Passports, SIDM00689)
Link: https://cellmodelpassports.sanger.ac.uk/passports/SIDM00689
